# positive regulation of mediator complex assembly

Organism: Schizosaccharomyces pombe
Source: Gene Ontology annotations
Aspect: biological process
Evidence codes: IDA direct assay

Any process that activates or increases the frequency, rate or extent of mediator complex assembly.

Genes annotated directly (2):
- cdk11 (Cdk11-cyclinL compex kinase subunit Cdk11): involved in, IDA PMID:23122962
- lcp1 (cyclin L family cyclin): involved in, IDA PMID:23122962

Identifier: GO:2001178
Parent terms: is a positive regulation of protein-containing complex assembly; is a regulation of mediator complex assembly
Regulates: positively regulates mediator complex assembly
